Organism: Saccharomyces cerevisiae
Source: YeastEnrichr library GO Biological Process 2018
Set type: genes annotated to a Gene Ontology biological process

Genes (9):
BNA6, BNA7, NPY1, NMA2, BNA4, QNS1, NPT1, NRK1, NMA1

Set: NAD metabolic process (GO:0019674)
